# regulation of type II interferon production

Organism: Bos taurus
Source: Gene Ontology annotations
Aspect: biological process
Evidence codes: IEA electronic annotation; ISS sequence or structural similarity

Any process that modulates the frequency, rate, or extent of interferon-gamma production. Interferon-gamma is also known as type II interferon.

Genes annotated directly (2):
- UFC1 (ubiquitin-fold modifier conjugating enzyme 1): involved in, ISS
- ISG15 (ISG15 ubiquitin like modifier): involved in, ISS; IEA

Genes annotated directly: involved in, IEA (5):
CD276 UFSP2 UBA5 RIPK3 CD47

Further genes annotated to more specific terms (39):
CYRIB, IL12A, TLR8, HSPD1, VSIR, IL12B, IL1B, C1QBP, FZD5, CD14, TLR9, TXK, CEBPG, LGALS9, CLEC7A, FOXP3, CD244, TLR3, IL18R1, PDCD1LG2, IL10, PYCARD, IL18, IL12RB2, F2RL1,
CD274, ZP3, FADD, IL23R, IL12RB1, IL23A, IL33R, TICAM2, TLR7, LAPTM5, WNT5A, NR1H4, ZC3H12A, SCRIB

Identifier: GO:0032649
Synonyms: regulation of interferon-gamma production
Parent terms: is a regulation of cytokine production
Regulates: regulates type II interferon production
Child terms with annotated genes: negative regulation of type II interferon production (11); positive regulation of type II interferon production (31)
